microRNA set: allergic hypersensitivity disease
Species: Mus musculus
Database: miEAA, MNDR mature

microRNAs (1):
mmu-miR-155-5p
